# FOXP2 (forkhead box P2)

Organism: Homo sapiens
Source: ChEA3 tissue library, brain
Content: genes co-expressed with the factor in samples of this tissue

Co-expressed genes (300):
PRPF19P1, TRIM51JP, TRIM51, SAMD3, RP11-568G11.4, OR1R1, CTC-507E12.1, OR52N2, MT2P1, CYCSP1, RP11-477L16.2, CTD-2537I9.19, DHX9P1, C8orf44-SGK3, GFY, SLC17A6, GNAQP1, NDST3, ADAM29, GPR183, SDHAP2, MTAPP1, DNAH2, NNAT, RP1-102G20.2,
RP1-7G5.5, RP13-395E19.2, TEX13D, SKOR2, H1-12P, CCR5, SAMD10, EI24P4, RP11-1267H10.2, POGZ, RANBP17, MT1JP, CLVS1, RP11-598P20.3, PYY2, CBLIF, TSHZ3, IQCN, NLRP3, ZNF606, PIP5K1P2, CTC-563A5.4, PIGCP1, NAPSA, DCC,
RP11-694I15.7, DCAF17, RP11-54D18.2, EIF4A2P2, RAD1P1, TP53BP1, FRG2B, IRGQ, ABCA6, TUBAP1, HACL1, CATSPERT, LHX1, EBF3, SOX11, ALG10B, DOK2, MYT1, CCNB3, MAB21L1, NPC1, MMAA, SNRPCP3, LRP12, SMIM35,
ZNF484, NREP, MXD1, SPINK13, SNX27, CEP170, MUC13, SLC6A15, SHPRH, PRKG2, RP11-553K23.2, MAP1B, VIPAS39, KDM5B, ST8SIA2, GHC-210E9.2, TUBB, ZNF570, EBF1, PGDP1, MATN1, FAM47E, ACTG1P4, MLLT11, ZC2HC1A,
OPN5, NCOR1P1, SMG1P5, MAP6, PBX3, BLACE, TRIM39, AC131263.1, NHLH2, H3-3B, STMN1, SAMD7, CSPG4P12, COX5BP6, RBM5, DYRK2, RUNX1T1, UGT2A1, ZNF713, GIN1, ARID1B, KIF21B, DPYSL3, DPYSL2, LHX9,
SKIL, VCPIP1, ADH5P3, ZFYVE1, FBXL20, MTF2, EMX2, FNBP1L, HEATR5B, PTGER3, RP11-744K17.8, ZNF284, MATCAP1, DOP1A, ZBTB35, CBX5, BCL11A, WSB1, ZNF532, CNGB1, TRAPPC13P1, PLPPR1, CSNK1A1P1, INSL6, GNG2,
FAR2P2, TCAF2, GNE, MAGED4, PTPRG, RBAK, TRAV29DV5, PGAP1, MMUT, RP13-492C18.2, ZBTB10, KMT2E, DDX5, NPY1R, ZNF684, TRA2A, TIA1, STK4, SEC22B, NSD3, RNF139, HTN1, MORC2, RPL7P52, CFP,
ADAM17, RP11-447H19.3, CARMIL3, RP11-2J18.1, TUBA1A, PTBP2, SHLD3, AKR1B15, USP33, PHIP, CRMP1, OGA, ZNF443, RASGRP1, TTC3, RIPOR2, BECN1, ZNF804A, ZNF562, BICD1, BMS1P2, FOXG1, TTC39C, FRG2EP, RGMB,
MARCHF6, NBPF15, ZFP1, ELAVL4, CYSLTR2, HELB, GIPR, ADD2, AANAT, ZNF610, COLEC11, CCDC88A, ZFHX4, ZNF138, CFAP69, CLEC17A, CATSPERB, ZNF74, TMPRSS11B, ZNF436, NOL4L, NXPH4, PUS7L, CHRNG, FYB2,
KLHL28, B4GALT3, RP11-153M7.3, GRIK2, ARL17A, PCMTD1, ACSM2A, EOMES, EIF4G2, ZNF445, RP11-749H20.3, PNISR, POLDIP3, GALR1, TMEM81, KIR3DX1, RIMKLB, NAA25, PEG3, NOVA2, GPC2, DAAM1, SHANK2, AL023806.1, KLRD1,
CCNT2, CTD-2554C21.2, TCAM1P, LHX2, TSC22D2, DNMT3A, SERTAD4, SLC38A1, CHCHD4P3, RDH16, LILRB2, RP11-460G11.2, TNKS, ARHGAP15, FAM197Y2, CLK1, TTC34, SENP1, RUFY3, INSR, ZNF550, KMT2C, MAP4K5, PPP1R9A, EFCAB6,
MAGED4B, ZNF292, FAM117B, AC006116.14, ADGRF3, CTCFL, PRKAR2B, CNOT6, RP11-193I22.2, POTEC, ARL11, AP002962.1, LINC02898, TRAPPC3L, TGFBR1, PCMTD2, ZNF789, HSD17B2, CTD-2651B20.4, A1CF, FHDC1, CKAP5, ATP5F1A, HCAR1, ATAT1
